Transcription factor: SP2 (Sp2 transcription factor)
Species: Homo sapiens
Database: ChEA3 tissue library, circulatory
Content: genes co-expressed with the factor in samples of this tissue

Co-expressed genes (300):
SETD1A, CNOT3, CRTC2, ZNF865, LRCH4, PIP4P1, CABLES2, RELA, RANBP10, PCGF2, CSNK1D, CHERP, ZSWIM9, KMT2B, CIZ1, ENTREP3, PELP1, ATXN2L, ZNF628, C19orf47, FIZ1, ATP6V0C, TRAPPC14, GSK3A, CCDC97,
NDOR1, ZC3H18, TOR2A, PRCC, ZC3H3, SF1, ATN1, SCAMP4, UBALD2, FBRS, FAM110A, PRICKLE3, RAVER1, PTPN23, ZNF213, CTDNEP1, RAPGEFL1, RP11-274B21.2, TJAP1, LIME1, NAPA, PPP6R1, ORAI1, FRS3, KAT2A,
RHOG, RAB11B, KCTD13, ZNF142, TFPT, MEN1, DCAF15, HPS1, PRR14, WIZ, C6orf136, COASY, PRR12, ZNF384, ARAF, SCAF1, SLC25A35, INPP5E, PNKD, ARHGAP23, MED15, SCAF4, SF3A2, MAP2K7, MED25,
PYGO2, POM121, ZDHHC18, CAMTA2, ZMIZ2, ZYX, SLC2A8, SUPT5H, POM121C, PEX14, CLASRP, CCDC137, TICAM1, GRINA, PEX39, SGTA, RIPOR1, PITPNA, MBD6, SLC9A1, ARMC7, ARHGDIA, TBC1D17, ZNF707, PCIF1,
ANKRD11, SAP130, RUSC1, UBALD1, ULK3, PRRC2A, SPHK2, IL4I1, PXN, MSTO2P, FOXP4, BICRA, FBRSL1, CDK2AP2, EMC6, VPS37C, REXO1, ARHGAP39, CPSF7, ATG2A, NCOR2, TEPSIN, TMEM86B, RFX1, LENG1,
ZNF777, ZNF580, PEPD, SF3B4, SAFB2, SNAPC4, CLDN15, ZNF598, SIRT6, DTNBP1, AP5Z1, KPTN, MAP7D1, MRPL4, ZFHX2, CHKB-CPT1B, EEFSEC, KLF16, ZNF512B, RP11-384K6.6, CDK11B, GTF2H4, SOX15, MCOLN1, CSK,
SYMPK, STRN4, BCORL1, ZFPM1, SLC29A3, INTS15, KDM8, RP4-583P15.15, WBP2, BORCS8-MEF2B, CDK11A, CC2D1A, RTL8A, CLPTM1, DENND4B, ECH1, VPS37B, KLHL26, OSGIN1, RAB5C, RP11-274B21.4, BAHD1, AKAP17A, ZNF653, MYPOP,
UBQLN4, GPR137, NPRL3, NAA60, SLC38A12, VPS9D1, PRKD2, SF3A1, ZNF319, TBC1D25, ZDHHC8, SCAMP3, SAMD10, SHKBP1, PTBP1, BAG6, RAI1, RNF26, PAK4, RAB1B, TRIM26, TBKBP1, SCAMP2, HIRIP3, TAF6,
PSMC5, TMEM11, SLC35A4, RPL13AP20, MON1B, REEP4, NLGN3, C20orf96, RANBP3, SH2B1, GAPDHP45, MOSPD3, TBC1D13, RHBDD2, GRB2, RHBDD3, SLC25A28, KRI1, ZGLP1, SETD1B, SF3B2, RP11-274B21.3, DUSP8P5, AKT1S1, CEL,
CH507-9B2.1, PEAR1, SLC26A11, MON1A, CCNK, MGRN1, AC112497.1, SMPD4, GET4, ENG, PGP, GPATCH4, INF2, CLCN7, MARK2, RBM42, ELP5, COG1, FHIP2B, RNF166, HDAC10, C16orf95, TMEM201, ZNF837, PLAGL2,
GGA3, MED29, PNPLA2, FBXL15, ZNF316, ARHGAP33, TRIM62, TBC1D10B, CFAP184, PSMF1, TMEM259, NOB1, SLC66A1, PCBP1, ATG4D, ATXN7L2, RAD9A, EPN1, RGS14, MRPL2, SLC8B1, PHF1, THAP7, BCL9, HGS,
SAPCD1, RNF208, ANAPC2, MEF2D, U2AF2, CBARP, CCDC124, MIGA2, RNPS1, ERF, MIER2, SLC35A2, ZNF575, ZNF689, BRD2, SHISA5, MAPK7, HOXB2, COL11A2, STK40, MED16, CASKIN2, NRGN, AOC2, ATP6AP1
